Organism: Homo sapiens
Source: Rat Genome Database disease ontology annotations
Evidence codes: IAGP association of genotype and phenotype

Genes annotated directly (1):
- FLNB (filamin B): IAGP from ClinVar; IAGP from OMIM; IAGP from ClinVar PMID:16752402; 3 more

Disease: Atelosteogenesis Type 3
Identifier: DOID:9004436
Synonyms: AO3; AOIII; Atelosteogenesis Type III
Parent terms: is a atelosteogenesis; is a Congenital Limb Deformities; is a Dwarfism
